GAD Gene-Disease Associations
Organism: Homo sapiens
Source: Harmonizome
Gene-disease associations curated from genetic association studies

## uterine leiomyomas
disease cluster belonging to disease group other (Genetic Association Database)
Genes: ANGPT2, TP53

## bone diseases, metabolic; scoliosis
disease cluster belonging to disease group unknown (Genetic Association Database)
Genes: IGF1

## dna damage; helicobacter infections; precancerous conditions; stomach neoplasms
disease cluster belonging to disease group cancer (Genetic Association Database)
Genes: APEX1, OGG1, PARP1, XRCC1

## diabetes mellitus type ii; diabetes mellitus, type 2; diabetic neuropathies; insulin resistance; obesity
disease cluster belonging to disease group metabolic (Genetic Association Database)
Genes: PPARG

## familial diabetes insipidus
disease cluster belonging to disease group metabolic (Genetic Association Database)
Genes: AVP

## adrenal hyperplasia, congenital; hyperandrogenism
disease cluster belonging to disease group metabolic (Genetic Association Database)
Genes: CAPN10, CYP21A2, IGF2, IRS1, PON1, TNFRSF1B

## vitamin k
disease cluster belonging to disease group metabolic (Genetic Association Database)
Genes: CPEB4, MBNL2, SFXN1

## diabetes mellitus, type 2; periodontitis
disease cluster belonging to disease group metabolic (Genetic Association Database)
Genes: IL1A, IL1B

## alveolar bone loss; periodontitis; tooth loss
disease cluster belonging to disease group unknown (Genetic Association Database)
Genes: IL1A

## anemia; malaria
disease cluster belonging to disease group hematological (Genetic Association Database)
Genes: IL12A, IL12B, IL12RB1, IL12RB2, MBL2

## fibrosis; hepatitis c
disease cluster belonging to disease group unknown (Genetic Association Database)
Genes: IL10, TNF

## cocarcinogenesis; colorectal neoplasms
disease cluster belonging to disease group cancer (Genetic Association Database)
Genes: CYP1A1, GSTM1

## alzheimer disease; dementia; memory disorders
disease cluster belonging to disease group neurological (Genetic Association Database)
Genes: APOE

## adenoma; colonic neoplasms; colonic polyps; neoplasm recurrence, local
disease cluster belonging to disease group cancer (Genetic Association Database)
Genes: PNKP

## coronary artery disease; gout; metabolic syndrome x; myocardial infarction
disease cluster belonging to disease group cardiovascular (Genetic Association Database)
Genes: SLC2A9

## body weight; diabetes mellitus type ii; diabetes mellitus, type 2; insulin resistance; metabolic syndrome x
disease cluster belonging to disease group metabolic (Genetic Association Database)
Genes: FTO, SIRT1

## disease susceptibility; stomach neoplasms
disease cluster belonging to disease group cancer (Genetic Association Database)
Genes: GSTM1, GSTP1, GSTT1, MTHFR, TP53

## left ventricular mass
disease cluster belonging to disease group cardiovascular (Genetic Association Database)
Genes: ACE, CD36, RAI14

## kidney failure, acute
Genes: ACE, AGTR1, IL10, TNF

## leukemia, myeloid, acute; multiple myeloma; precursor cell lymphoblastic leukemia-lymphoma
disease cluster belonging to disease group cancer (Genetic Association Database)
Genes: NOTCH1

## phenylalanine hydroxylase (pah) deficiency
disease cluster belonging to disease group developmental (Genetic Association Database)
Genes: PAH

## diabetes mellitus; glucose intolerance; insulin resistance; polycystic ovarian syndrome; polycystic ovary syndrome
disease cluster belonging to disease group unknown (Genetic Association Database)
Genes: PPARG

## diarrhea; escherichia coli infections
disease cluster belonging to disease group infection (Genetic Association Database)
Genes: IL10

## multiple sclerosis, relapsing-remitting; myelitis; optic neuritis; recurrence
disease cluster belonging to disease group immune (Genetic Association Database)
Genes: HLA-DPB1, HLA-DRB1

## fractures, spontaneous; osteoporosis, postmenopausal; spinal fractures
disease cluster belonging to disease group metabolic (Genetic Association Database)
Genes: COL1A1, IL6, LCT, MTHFR, TNFRSF11B, TNFSF11

## cell transformation, neoplastic; melanoma; skin neoplasms
disease cluster belonging to disease group cancer (Genetic Association Database)
Genes: ERBB4, FLT1, PTK2B

## insulin; smoking behavior; obesity, localized; memory disturbance; longevity
disease cluster belonging to disease group metabolic (Genetic Association Database)
Genes: SLC6A4

## nutrient-specific food intake
disease cluster belonging to disease group metabolic (Genetic Association Database)
Genes: NPY1R, NPY2R, NPY5R

## coronary artery disease; diabetes complications; diabetes mellitus
disease cluster belonging to disease group cardiovascular (Genetic Association Database)
Genes: MTHFR

## pituitary cancer
An endocrine gland cancer located_in the pituitary gland located at the base of the brain. (Human Disease Ontology, DOID_1785)
Genes: CCND1, MEN1

